GO term: mesodermal-endodermal cell signaling
Species: Rattus norvegicus
Database: Gene Ontology annotations
Description: Any process that mediates the transfer of information from mesodermal cells to endodermal cells.
Identifier: GO:0003131
Synonyms: mesodermal-endodermal cell signalling
Parent terms: is a cell-cell signaling
Aspect: biological process
Evidence codes: IEA electronic annotation; ISO sequence orthology; ISS sequence or structural similarity

Genes annotated directly (1):
- Hmga2 (high mobility group AT-hook 2): involved in, ISS; IEA; ISO
